T cell, Brain, Glioma
Homo sapiens, CellMarker 2.0

Cell Ontology: CL:0000084
Papers: Deconvolution of cell type-specific drug responses in human tumor tissue with single-cell RNA-seq. Genome medicine 2021 (PMID 33975634) | The immune landscape of common CNS malignancies: implications for immunotherapy. Nature reviews. Clinical oncology 2021 (PMID 34117475)
Tissue: Brain
Condition: Glioma

Marker genes (7):
- CD3: review (PMID 34117475)
- CD3D (CD3 delta subunit of T-cell receptor complex): experiment (PMID 33975634)
- CD4 (CD4 molecule): review (PMID 34117475)
- CD8A (CD8 subunit alpha): reported as CD8; review (PMID 34117475)
- TRAC (T cell receptor alpha constant): experiment (PMID 33975634)
- TRBC1 (T cell receptor beta constant 1): experiment (PMID 33975634)
- TRBC2 (T cell receptor beta constant 2): experiment (PMID 33975634)
